Organism: Homo sapiens
Source: ChEA3 tissue library, circulatory
Content: genes co-expressed with the factor in samples of this tissue

Co-expressed genes (300):
AVPI1, RP11-114M1.3, MRGPRF, PODNL1, SEMA3B, TWIST2, TMEM190, RSPO1, PCOLCE, ELANE, TCF21, CALY, PGM5P4, SMIM43, OSR2, GSTM5, CYGB, ADAM33, MXRA8, CDX1, HR, MASP1, SERPINF1, JDP2, QSOX1,
MMP23A, VASN, HBBP1, GLIS1, HBE1, BDKRB2, SLITRK6, OR7E47P, SMPDL3A, MFAP4, NKX6-1, F10, IQSEC3, ECM1, SST, LAYN, MMP23B, NAALADL1, AC104389.2, FTLP16, PODN, ADH1A, ADAMTS8, RP11-2G1.2, GSTM4,
RP11-399D15.1, SLC1A5, ASS1P6, VSIR, LMO4, PUDPP1, MTCYBP16, AMBP, C10orf105, GLI1, PTGER1, IGFBP4, SGCZ, TRBV7-9, FBLN1, DCN, CD248, COPZ2, SCML2P1, RNF112, ATP6V1B1, RARG, KCNG2, GUCA1A, ATF5,
FBLN5, RIPOR3, SOCS1, TSKS, GNG5P1, COL1A1, PLPP3, ARL4D, CH17-13I23.2, EPHB3, GGT7, PHGDH, GCK, VTN, SOWAHD, SLC6A9, HS6ST1, ANKRD35, RAP2CP1, RP5-1024G6.9, LURAP1L, LCE2B, ISLR, DEFB108E, GJC2,
LCE2C, RP11-168A11.4, ERICH2, RP11-467I20.5, GS1-259H13.13, FZD7, PGRMC2, DENND2A, LTBP4, PRRT1, RARRES2, WNT5A, ACOT12, RAB3IL1, RASL11A, PF4V1, EFEMP2, FIBIN, C14orf132, ELOVL3, HPD, KAZALD1, TRBV5-8, INHA, CLEC11A,
PXK, LRRN4CL, ACOX2, RP11-144C9.1, MACROH2A2, SPON2, ITGBL1, B3GNT9, SLC38A4, PLAC9, TMEM119, SNAI2, MFGE8, MFF, ANGPTL2, SNAP25, SFRP1, CEBPD, LARP6, FAM20C, HAPLN4, TRPA1, PSG5, SNHG32, PDLIM2,
SIX1, OLFML3, FZD2, PRCD, PNMA8B, SLC13A2, MEIS3, SMARCD3, CHAC1, CRLF1, PC, C1R, CLDN23, ZCCHC24, SOD3, TMEM59L, RECK, THY1, COL6A2, CCDC177, LGALS3BP, RCOR2, CDK15, CRABP2, RAB7B,
VWA5A, DTX4, NNMT, EMILIN1, SELENOM, JAKMIP3, MAPK15, MSRB2, COL6A1, PIANP, TM6SF2, SLC13A3, RP11-736N17.9, PTGES, ARHGEF25, GSTM3, GLT8D2, ASS1, UBE2F, PCK2, GPC1, LOXL1, HSPB6, GTF2IP1, CTF1,
FNDC10, SNX21, KRABD1, CCBE1, SMIM10L2B, SLC67A1, SERPINE2, BST1, KRT16P4, COL1A2, PID1, TEAD3, RP11-301M17.1, PCDHGC3, HDDC2, AKR1C1, MSC, RSPO2, A4GNT, TBX2, NUMBL, MPPE1, FGFR4, CIMAP1C, DIPK1A,
TSHZ3, ADH5, POLE4, ASNS, FKBP11, TMEFF2, KIRREL3, VKORC1, PPIEL, CRYGN, RNH1, KNDC1, RPS26P4, SH2D4A, TNFRSF11B, ITM2C, SLC51B, PRR16, LHPP, CREB3L1, CCDC8, SAMD11, SMIM10, IGFBP5, INAFM1,
IFI27L2, TMEM200B, ESPNL, THPO, GLYATL2, S100A4, PRPH2, IGFBP6, RPL23AP49, CEBPB, PGM1, SLC1A7, SECTM1, MRC2, CERCAM, SLC2A10, IER5L, EFS, PLEKHA4, LGALS3, CPA6, NFE2, TMEM198, ADAMTS1, NKX2-6,
LRRC73, SVEP1, C22orf46P, TAFA5, SERP2, PLEKHO2, KCNIP3, GAPDHP26, C1S, LINC02881, OR8G5, WIPI1, SV2A, ALPL, SHISAL1, PPDPF, PKDCC, ATP6V0CP3, PGA5, PRSS12, RABAC1, HGF, CAVIN3, ETHE1, PNMA3

Transcription factor: PRRX2 (paired related homeobox 2)
